Organism: Aspergillus nidulans FGSC A4
Source: Gene Ontology annotations
Aspect: biological process
Evidence codes: IBA biological aspect of ancestor; IEA electronic annotation; IMP mutant phenotype

Genes annotated directly (3):
- fphA (protein fphA): involved in, IBA; IEA
- ANIA_06570 (putative Snf1 kinase complex beta-subunit Gal83): involved in, IBA; IEA
- fadA: involved in, IEA | acts upstream of or within, IMP PMID:8895563

Genes annotated directly: involved in, IEA (42):
- ANIA_01335 (WD40 repeat domain-containing protein)
- nikA
- rhbA (putative GTPase rhbA)
- cyaA
- ANIA_02363 (protein hk-8-6)
- ANIA_09467 (protein phosphatase 2A regulatory subunit RTS1)
- pdeB (3',5'-cyclic-nucleotide phosphodiesterase PDE2)
- ANIA_09048 (protein hk-8-7)
- ANIA_05677 (GTPase-activating protein RGD2)
- ANIA_07576 (GTPase-activating protein LRG1)
- ANIA_03102 (protein phkA)
- tcsB (putative sensor histidine kinase/response regulator TcsB/Sln1)
- ANIA_03090 (guanine nucleotide-binding protein subunit alpha ganA)
- pkcA (protein kinase C pkcA)
- rgd1 (putative Rho GTPase activator (Rgd1))
- pkhB (protein phkB)
- ANIA_03214 (protein hk-8-5)
- ANIA_07252 (adaptor protein STE50)
- rasB (Ras small monomeric GTPase RasB)
- ANIA_04447 (protein hk-9)
- ANIA_03746 (putative Rho GTPase activator (Bem2))
- ANIA_00664 (protein plcA)
- ANIA_03434 (putative RAS small monomeric GTPase)
- ANIA_05787 (GTPase-activating protein BEM3)
- ganB
- ANIA_07945 (protein hk2)
- rasA (Ras family GTPase rasA)
- ANIA_04818 (protein hk-8-4)
- ANIA_06382 (phosphatidylinositol-specific phospholipase C domain-containing protein)
- ANIA_02947 (putative phosphoinositide-specific phospholipase C)
- ANIA_02581 (protein hk-8-1)
- ANIA_06820 (protein hk-8-3)
- ANIA_03636 (phosphatidylinositol-specific phospholipase C)
- ANIA_10756 (TORC2 complex subunit TSC11)
- ANIA_04113 (protein hk-8-2)
- gprC (protein gprC)
- ANIA_07650 (putative Rho GTPase activator (Sac7))
- tcsA
- sfaD (G protein subunit beta)
- ANIA_08812 (putative ABC transporter)
- ANIA_01025 (putative Rho GTPase activator Rga)
- ANIA_04685 (putative RAS small monomeric GTPase (Rsr1))

Genes annotated directly: involved in, IBA (40):
- ANIA_04563 (serine/threonine protein kinase ckiA)
- artA (14-3-3 family protein artA)
- ANIA_05757 (protein ckiB)
- racA (Rho family GTPase racA)
- ANIA_06288 (protein mobA)
- dspD (protein msgA)
- nimX (cyclin-dependent serine/threonine-protein kinase nimX)
- ptpB (tyrosine protein phosphatase PTP1)
- ANIA_10558 (TCP11 family protein)
- ANIA_01370 (protein kinase activator mobB)
- ANIA_03065 (calmodulin-dependent protein kinase cmkB)
- ANIA_00914 (type 2C protein phosphatase PTC6)
- ANIA_04674 (uncharacterized protein)
- rhoC
- ANIA_00699 (cyclin-dependent serine/threonine-protein kinase cak1)
- ANIA_03171 (putative Rho-like small GTPase)
- ANIA_01515 (uncharacterized protein)
- ANIA_01386 (IQ calmodulin-binding motif domain protein)
- erg27 (protein erg27)
- ANIA_03820 (uncharacterized protein)
- ANIA_11032 (uncharacterized protein)
- rhoA
- rho3 (Rho family GTPase RHO3)
- ANIA_07536 (uncharacterized protein)
- ANIA_06927 (protein wscB)
- ANIA_02472 (PP2C family serine/threonine-protein phosphatase)
- ptpA (protein ptpA)
- ANIA_03773 (EGFR-like transmembrane domain-containing protein)
- ptcG (type 2C protein phosphatase PTC1)
- ANIA_04988 (carbohydrate-binding module family 48 protein)
- teaA (protein teaA)
- cmkA
- cdc42 (Rho family GTPase cdc42)
- rho2 (putative Rho GTPase Rho 2)
- ANIA_01358 (PP2C family serine/threonine-protein phosphatase)
- ANIA_03450 (serine/threonine protein kinase CDC7)
- ANIA_06508 (serine/threonine protein kinase gsk3)
- qutG
- ANIA_05744 (14-3-3 adaptor artA-like protein)
- ANIA_05660 (protein wscA)

Further genes annotated to more specific terms (151):
ANIA_00103 ANIA_00120 ANIA_00163 ANIA_00329 ANIA_00449 ANIA_00463 ANIA_00556 ANIA_00655 ANIA_00696 ANIA_00813 ANIA_00872 ANIA_00909 ANIA_01133 ANIA_01510 ANIA_01545 ANIA_01661 ANIA_01759 ANIA_01902 ANIA_02054 ANIA_02130 ANIA_02269 ANIA_02439 ANIA_02459 ANIA_02511 ANIA_02586
ANIA_02927 ANIA_02969 ANIA_03092 ANIA_03110 ANIA_03159 ANIA_03372 ANIA_03449 ANIA_03619 ANIA_03620 ANIA_03815 ANIA_03842 ANIA_03946 ANIA_04085 ANIA_04134 ANIA_04189 ANIA_04279 ANIA_04369 ANIA_04536 ANIA_04571 ANIA_04639 ANIA_04709 ANIA_04717 ANIA_04795 ANIA_04926 ANIA_04980
ANIA_05165 ANIA_05494 ANIA_05516 ANIA_05529 ANIA_05666 ANIA_05674 ANIA_05814 ANIA_05815 ANIA_05895 ANIA_05973 ANIA_06044 ANIA_06304 ANIA_06339 ANIA_06590 ANIA_06616 ANIA_06878 ANIA_06896 ANIA_06977 ANIA_07041 ANIA_07143 ANIA_07206 ANIA_07537 ANIA_07563 ANIA_07572 ANIA_07661
ANIA_07695 ANIA_07737 ANIA_07783 ANIA_08173 ANIA_08234 ANIA_08262 ANIA_08282 ANIA_08290 ANIA_08751 ANIA_08817 ANIA_08836 ANIA_08876 ANIA_09199 ANIA_09435 ANIA_10082 ANIA_10241 ANIA_10251 ANIA_10307 ANIA_10325 ANIA_10363 ANIA_10442 ANIA_10462 ANIA_10853 ANIA_10891 ANIA_10895
ANIA_10937 atrA bck1 bimG bipA capA cbk1 cbpA ccr4 cdcA cnaA cnaB cpcB cpcC dot1 flbA fprA get3 gpgA gprD imeB iml1 ireA mpkB mpkC
mus81 pbsA pkaA pkaR pldA ppgA preA preB rgsA rom2 sakA schA sepH sho1 sitA srrA sskA sskB ste20 ste7 stt4 tel1 tof1 tor yos9
ypdA

GO term: signal transduction
The cellular process in which a signal is conveyed to trigger a change in the activity or state of a cell. Signal transduction begins with reception of a signal (e.g. a ligand binding to a receptor or receptor activation by a stimulus such as light), or for signal transduction in the absence of ligand, signal-withdrawal or the activity of a constitutively active receptor. Signal transduction ends with regulation of a downstream cellular process, e.g. regulation of transcription or regulation of a metabolic process. Signal transduction covers signaling from receptors located on the surface of the cell and signaling via molecules located within the cell. For signaling between cells, signal transduction is restricted to events at and within the receiving cell.
Identifier: GO:0007165
Parent terms: is a cellular process; is a regulation of cellular process; part of cell communication; part of signaling; part of cellular response to stimulus
Child terms with annotated genes: signal transduction involved in filamentous growth (2); cell surface receptor signaling pathway (1); G protein-coupled receptor signaling pathway (20); carbohydrate mediated signaling (4); red or far-red light signaling pathway (1); intracellular signal transduction (175)
